Disease: primary autosomal recessive microcephaly 9
Species: Homo sapiens
Database: Rat Genome Database disease ontology annotations
Description: A primary autosomal recessive microcephaly characterized by head circumference more than 3 standard deviations below the age- and sex-matched population mean and impaired intellectual development, with no other associated malformations and with no apparent etiology that has material basis in homozygous or compound heterozygous mutation in the CEP152 gene on chromosome 15q21.
Identifier: DOID:0070292
Synonyms: MCPH9
Parent terms: is a autosomal recessive primary microcephaly
Evidence codes: IAGP association of genotype and phenotype

Genes annotated directly (1):
- CEP152 (centrosomal protein 152): IAGP from ClinVar; IAGP from OMIM; IAGP from ClinVar PMID:16199547; 7 more
